Organism: Xenopus tropicalis
Source: Gene Ontology annotations
Aspect: molecular function
Evidence codes: IBA biological aspect of ancestor; IEA electronic annotation

Genes annotated directly (5):
- cda: enables, IEA; IBA
- aicda: enables, IEA; IBA
- apobec2 (apolipoprotein B mRNA editing enzyme, catalytic polypeptide-like 2): enables, IBA
- LOC116408872 (APOBEC-3A-like): enables, IBA
- cdadc1: enables, IEA

GO term: cytidine deaminase activity
Catalysis of the reaction: cytidine + H+ + H2O = uridine + NH4 and deoxycytidine + H+ + H2O = deoxyuridine + NH4+.
Identifier: GO:0004126
Synonyms: (deoxy)cytidine deaminase activity
Parent terms: is a hydrolase activity, acting on carbon-nitrogen (but not peptide) bonds, in cyclic amidines; is a deaminase activity
